GO term: protein targeting to vacuole involved in autophagy
Species: Arabidopsis thaliana
Database: Gene Ontology annotations
Description: The process of directing proteins towards the vacuole using signals contained within the protein, occurring as part of autophagy, the process in which cells digest parts of their own cytoplasm.
Identifier: GO:0071211
Parent terms: is a protein targeting to vacuole; part of autophagy
Aspect: biological process
Evidence codes: IBA biological aspect of ancestor; IMP mutant phenotype; IPI physical interaction

Genes annotated directly (3):
- ATI1 (mesoderm induction early response protein): acts upstream of or within, IPI with ATG8F PMID:25281689 | involved in, IPI with MSBP1 PMID:33487099
- ATI2 (mesoderm induction early response protein): involved in, IPI with MSBP1 PMID:33487099
- NBR1 (ubiquitin-associated (UBA)/TS-N domain-containing protein / octicosapeptide/Phox/Bemp1 (PB1) domain-containing protein): acts upstream of or within, IMP PMID:32759269 | involved in, IBA
